cellular response to anoxia
Drosophila melanogaster, Gene Ontology annotations

Any process that results in a change in state or activity of a cell (in terms of movement, secretion, enzyme production, gene expression, etc.) as a result of a stimulus indicating a decline in oxygen levels to trace amounts, <0.1%.

Identifier: GO:0071454
Synonyms: cellular response to anaerobic conditions; cellular response to anoxic stress
Parent terms: is a cellular response to stress; is a response to anoxia; is a cellular response to decreased oxygen levels
Aspect: biological process
Evidence codes: IGI genetic interaction

Genes annotated directly (2):
- trp (transient receptor potential): involved in, IGI with trpl PMID:10908615
- trpl (transient receptor potential-like): involved in, IGI with trp PMID:10908615
